Gene set: MP_INCREASED_CORNEA_EPITHELIUM_THICKNESS
Species: Mus musculus
Database: MSigDB 2026.2.Mm, Mammalian Phenotype Ontology
Description: increase in the width or number of cell layers of the smooth stratified squamous epithelium that covers the outer surface of the cornea
Exact source: MP:0020854

Members (9):
Pltp, Pitx2, Krt12, Ppip5k2, Foxc1, Nrtn, Slc4a11, Dstn, Krt4
